# mmu-mir-469

Organism: Mus musculus
Source: miRecords validated targets

Validated targets (2):
- Prm2 (protamine 2): PMID 22086916
- TP2: PMID 22086916
